# Arp2/3 protein complex

Organism: Candidozyma auris
Source: Gene Ontology annotations
Aspect: cellular component
Evidence codes: IEA electronic annotation

A stable protein complex that contains two actin-related proteins, Arp2 and Arp3, and five novel proteins (ARPC1-5), and functions in the nucleation of branched actin filaments.

Genes annotated directly (1):
- CJI97_003552: part of, IEA

Identifier: GO:0005885
Parent terms: is a protein-containing complex; part of actin cytoskeleton
